Organism: Homo sapiens
Source: miEAA, miRTarBase mature

microRNAs (20):
- hsa-miR-6754-5p
- hsa-miR-6840-3p
- hsa-miR-4476
- hsa-miR-4441
- hsa-miR-1915-3p
- hsa-miR-6876-5p
- hsa-miR-150-5p
- hsa-miR-6799-5p
- hsa-miR-629-3p
- hsa-miR-1321
- hsa-miR-4270
- hsa-miR-6867-3p
- hsa-miR-4726-3p
- hsa-miR-7113-5p
- hsa-miR-4713-5p
- hsa-miR-4756-5p
- hsa-miR-6764-5p
- hsa-miR-2116-3p
- hsa-miR-532-3p
- hsa-miR-4739

microRNA set: TSPAN11
